GO0043205 fibril
Homo sapiens, miEAA, miRWalk GO mature

microRNAs (5):
- hsa-miR-124-3p
- hsa-miR-153-3p
- hsa-miR-26b-5p
- hsa-miR-335-5p
- hsa-miR-7-5p
